Organism: Homo sapiens
Source: Harmonizome dataset HPO Gene-Disease Associations
Set type: phenotype
Association: gene-phenotype associations by mapping disease genes to disease phenotypes
Measurement: association by data aggregation

Genes (26):
- AICDA (activation induced cytidine deaminase)
- ATM (ATM serine/threonine kinase)
- B2M (beta-2-microglobulin)
- BLM (BLM RecQ like helicase)
- CD40 (CD40 molecule)
- CD40LG (CD40 ligand)
- CNBP (CCHC-type zinc finger nucleic acid binding protein)
- CXCR4 (C-X-C motif chemokine receptor 4)
- EPG5 (ectopic P-granules 5 autophagy tethering factor)
- ERCC2 (ERCC excision repair 2, TFIIH core complex helicase subunit)
- ERCC3 (ERCC excision repair 3, TFIIH core complex helicase subunit)
- GTF2H5 (general transcription factor IIH subunit 5)
- ICOS (inducible T cell costimulator)
- IKBKG (inhibitor of nuclear factor kappa B kinase regulatory subunit gamma)
- IL2RG (interleukin 2 receptor subunit gamma)
- ITK (IL2 inducible T cell kinase)
- PMM2 (phosphomannomutase 2)
- RAG1 (recombination activating 1)
- RAG2 (recombination activating 2)
- RNF168 (ring finger protein 168)
- SH2D1A (SH2 domain containing 1A)
- SP110 (SP110 nuclear body protein)
- TCN2 (transcobalamin 2)
- TNFRSF13B (TNF receptor superfamily member 13B)
- TNFRSF13C (TNF receptor superfamily member 13C)
- UNG (uracil DNA glycosylase)

Gene list: igg deficiency
An abnormally decreased level of immunoglobulin IgG in blood. (Human Phenotype Ontology, HP_0004315)
Link: http://compbio.charite.de/hpoweb/showterm?id=HP:0004315
